Compounds and their targets, Probes & Drugs
Organism: Homo sapiens

PD138792: EGFR (covalent; biochemical pActivity 6.08; cellular pActivity 5.55)
PD138045: EGFR (covalent; biochemical pActivity 6.0; cellular pActivity 6.0); ERBB2 (biochemical pActivity 4.35)
PD136112: EGFR (covalent; biochemical pActivity 6.1)
PD136120: EGFR (covalent; biochemical pActivity 6.1)
PD136031: EGFR (covalent; biochemical pActivity 6.11); ERBB2 (covalent; biochemical pActivity 5.95)
PD136094: EGFR (covalent; biochemical pActivity 6.12)
PD137476: EGFR (covalent; biochemical pActivity 6.12)
PD139011: EGFR (covalent; biochemical pActivity 6.12)
PD137464: EGFR (covalent; biochemical pActivity 6.12); MKK7 (covalent; biochemical pActivity 5.8)
PD135683: EGFR (covalent; biochemical pActivity 6.14); ERBB2 (covalent; biochemical pActivity 6.02)
PD138805: EGFR (covalent; biochemical pActivity 6.14; cellular pActivity 5.94)
PD137099: EGFR (covalent; biochemical pActivity 6.14; cellular pActivity 6.14)
PD136668: EGFR (covalent; biochemical pActivity 6.15)
PD138478: EGFR (covalent; biochemical pActivity 6.15; cellular pActivity 6.15)
PD137554: EGFR (covalent; biochemical pActivity 6.17)
PD139024: EGFR (covalent; biochemical pActivity 6.17)
PD135723: EGFR (covalent; biochemical pActivity 6.19); ERBB2 (covalent; biochemical pActivity 5.09)
PD135869: EGFR (covalent; biochemical pActivity 6.19; cellular pActivity 6.19); ERBB2 (covalent; biochemical pActivity 5.71)
PD138798: EGFR (covalent; biochemical pActivity 6.1; cellular pActivity 6.01)
PD138761: EGFR (covalent; biochemical pActivity 6.1; cellular pActivity 6.1)
PD136108: EGFR (covalent; biochemical pActivity 6.2)
PD138755: EGFR (covalent; biochemical pActivity 6.22; cellular pActivity 6.22)
PD138550: EGFR (covalent; biochemical pActivity 6.23)
PD168209: EGFR (covalent; biochemical pActivity 6.23); ERBB2 (cellular pActivity 6.23)
PD136760: EGFR (covalent; biochemical pActivity 6.23); ERBB2 (covalent; biochemical pActivity 8.21)
PD135895: EGFR (covalent; biochemical pActivity 6.23; cellular pActivity 6.23); ERBB2 (covalent; biochemical pActivity 5.79)
PD136892: EGFR (covalent; biochemical pActivity 6.24)
PD135696: EGFR (covalent; biochemical pActivity 6.24); ERBB2 (covalent; biochemical pActivity 5.42)
PD136913: EGFR (covalent; biochemical pActivity 6.25)
PD135890: EGFR (covalent; biochemical pActivity 6.25; cellular pActivity 6.25); ERBB2 (covalent; biochemical pActivity 5.92)
PD138473: EGFR (covalent; biochemical pActivity 6.26; cellular pActivity 6.26)
PD136677: EGFR (covalent; biochemical pActivity 6.28)
PD136864: EGFR (covalent; biochemical pActivity 6.28)
PD136883: EGFR (covalent; biochemical pActivity 6.29)
PD137607: EGFR (covalent; biochemical pActivity 6.29)
PD138807: EGFR (covalent; biochemical pActivity 6.29; cellular pActivity 6.08)
PD136110: EGFR (covalent; biochemical pActivity 6.3)
PD136125: EGFR (covalent; biochemical pActivity 6.3)
PD137555: EGFR (covalent; biochemical pActivity 6.34)
PD137605: EGFR (covalent; biochemical pActivity 6.34)
